heme biosynthetic process (GO:0006783)
Saccharomyces cerevisiae, YeastEnrichr library GO Biological Process 2018

Set type: genes annotated to a Gene Ontology biological process

Genes (16):
- MET1 (uroporphyrinogen-III C-methyltransferase)
- HEM13 (coproporphyrinogen oxidase)
- HEM12 (uroporphyrinogen decarboxylase HEM12)
- HEM4 (uroporphyrinogen-III synthase HEM4)
- HEM14 (oxygen-dependent protoporphyrinogen oxidase)
- HEM3 (hydroxymethylbilane synthase)
- YAH1 (adrenodoxin)
- AAC1 (ADP/ATP carrier protein AAC1)
- MET8 (bifunctional precorrin-2 dehydrogenase/sirohydrochlorin ferrochelatase MET8)
- YMC1 (organic acid transporter)
- COX15 (Cox15p)
- HEM2 (porphobilinogen synthase HEM2)
- HEM25 (Hem25p)
- COX10 (protoheme IX farnesyltransferase)
- HEM15 (ferrochelatase HEM15)
- HEM1 (5-aminolevulinate synthase)
